# not (non-stop)

Organism: Drosophila melanogaster
Source: ChIP-Atlas target genes
Method: ChIP-seq peaks within 1 kb of the transcription start site, averaged over public experiments; at most 1,000 genes are listed

Genes ranked by mean peak score (1000):
ORY, Abl, CG6073, CG34130, Snx27, CG5674, Abd-B, CG11964, MCU, inc, CG14795, side-V, CG31798, CG17544, RpS10a, CG9902, bun, Tlk, Rala, Pi3K68D, CG31021, CG2246, RhoGAP19D, CG1812, nemy,
GstS1, goe, su(w[a]), PhKgamma, Tsp42Ee, Tsp42Ed, Ptx1, cib, CrebB, ro, T48, alph, CG31041, Tsp96F, SppL, Dlg5, CG4970, trx, myo, ey, l(3)80Fg, Sar1, CG4293, Appl, RpL22,
Zdhhc8, BCL7-like, UQCR-Q, Galphai, seq, Kdm4B, CG17724, RpL30, Fibp, Deaf1, TAF1C-like, MESK2, mRpL13, CG10602, Sap-r, Mfe2, THADA, Hers, CG17883, CG2924, CG42354, CG42788, pod1, C3G, eIF4G2,
CG33111, Ubr1, jagn, RpS15Aa, CG15747, sli, DIP-iota, CG34345, aux, CG31516, Tfb5, SelT, Rtnl1, CG31917, N, Mpcp2, CG43246, CG3626, CG42340, CG3918, CG3548, ATPsynF, CG32196, PRL-1, EndoGI,
Socs16D, eag, CG9030, Capr, smg, CG5087, CG6479, Pde11, CG15160, CG12163, foi, GstO1, Men-b, CG6051, QIL1, CG6621, Ptpmeg2, Gnf1, SmE, CG34132, SCCRO4, Rubicon, Pex23, CG15362, CG15356,
Rab26, Pc, CG6023, unk, chn, alt, CG7655, CaMKII, CG11030, Eaf, RNASEK, mRpS5, TfIIEalpha, unc, CG15445, RIOK2, GlnRS, lace, ec, cpo, g, TER94, D19B, CG43293, EDTP,
Chd3, CG33062, ATbp, CG3638, CG31637, NAT1, Unc-115a, RpS28a, Mgat2, Axn, Meltrin, ave, Rpn6, sordd1, CG5916, Mic26-27, CG16964, stx, ras, spg, Apc, lectin-22C, Su(dx), betaCOP, Atox1,
Hydr1, CG18659, cno, Rpp20, COX6B, CG33932, CG18809, tko, Caf1-180, PAN3, CG32486, BTBD9, Atg8a, p23, CG8861, CG4174, CG13380, CG4502, Klp98A, eas, Mapmodulin, Cul1, CG12159, rux, MCTS1,
CG17486, Phf7, Nipped-A, CG9577, mnb, CG6788, Agpat1, RpL23, CG13531, spoon, Usp16-45, step, CG1416, l(3)psg2, bdg, Ufd1, NaPi-III, RpS30, Unc-76, CG16903, htk, CG17683, zip, uzip, RpS29,
CG14414, Hacl, Crtc, wap, Usp2, nanos, CG11779, sra, CG8675, Bin1, mRpL3, Graf, hppy, l(2)09851, Tgi, Abp1, Sf3a1, Irc, skd, SkpA, Hmt4-20, Ubc6, Set2, CG1998, Sec23,
MTA1-like, Creld, anne, Tfb1, Arc2, P5cr-2, CG5823, Pits, ewg, CG3777, csw, PlexB, D19A, CG7386, Tim17b, Fas1, Ccdc114, Trf4-1, CG12112, CG9776, CG14645, CG9171, toc, ND-B14.5B, Paip2,
RpL15, Or9a, Neb-cGP, Orai, squ, grp, osa, Pxt, Cks30A, Lnk, rg, CG32767, CG15465, Frl, CG13484, heph, Snp, CG2003, CG13501, CG18528, Gyf, Asator, CG12617, mys, fs(1)h,
conv, Sps1, Dd, CG1486, mib1, Usp7, UQCR-14, Socs36E, CG17681, CG1142, eIF3f1, 4E-T, cindr, Nipsnap, CG13029, mRpL1, CG9626, Rop, Ras64B, Syx17, CG4612, Brca2, dmpd, RpS23, RpL41,
NaCP60E, Mgat1, CG43308, vsg, SH3PX1, CSN6, kibra, vap, CG12698, CASK, nrv2, CG33465, Mms19, Kat60, CG31493, eIF4B, ASPP, ND-AGGG, SMC1, NSD, Hsp68, BOD1, CG33217, ND-49, Ephrin,
CG40228, mus301, Setx, hoip, ecd, Pka-C1, CG13806, timeout, Mbs, Diap1, CG34308, CG7692, Remo, fal, Sec61alpha, Dbp80, Daxx, Hsp110, CG7881, Top1, Apt1, Scsalpha1, wapl, CkIIbeta, CG17528,
Gprk1, GlcAT-S, cyst, Sema1a, CG1607, Taf1, Rnp4F, Mcm3, Nf-YA, Srg3, Bet3, jumu, Pomp, RtGEF, La, CG41128, nuf, nan, CG11263, Pat1, CG13096, Hr39, CG9801, Nasp, CG31626,
Dis3, CkIalpha, Rrp5, Rab11, nclb, dlp, RecQ5, CG30016, CG30015, Spn, mRpL47, Kdm3, CG8176, stwl, CG3919, CG11360, Atg13, sno, REG, CG31957, dod, CG9992, CG4239, CG5273, Atx2,
RpL7, Ripalpha, Cont, spin, frtz, Sirt4, CG4119, CG14322, nmo, Pop4, Spf30, CG42662, mam, RN-tre, Rme-8, CG11050, Orc4, CG12849, CG9003, CG34228, Upf1, Cul5, Bicra, CG3040, Lk6,
CG31998, DPCoAC, CG5180, raskol, Ilk, Trmt112, hts, CalpA, scramb1, Hacd2, Zip102B, Rnf11, Khc-73, drongo, Sirt2, CG4360, CG31698, CG15404, hop, Tim8, CG2519, simj, mth, Ptpmeg, Teh1,
CG8635, Myo31DF, CG6094, CG2059, CG1677, Arl4, Prtl99C, Atg16, Maf1, ppk29, eEF5, Fer3, Vha16-1, RpS11, fl(2)d, CG9988, CG13339, CG10011, Rab21, Coa7, mRpL53, CG33155, AGO1, Syx16, HERC2,
RpS7, Anp, lic, hep, Nrg, c12.2, c12.1, imd, beta-PheRS, Dp1, Cortactin, AnxB9, bel, Sirup, CG7227, Rrp42, Prosbeta1, cta, Yeti, RhoU, Naxe, Nup358, Cpsf160, Asx, CG34054,
CG40045, bic, Prosalpha7, CG17574, CG1671, aqz, HisRS, Crk, CG6470, Bx, SamDC, Sox102F, MFS17, G9a, CG3038, ABCD, Rpt6, upSET, Nprl3, ksh, Pfrx, CG14200, CG12204, CG11044, bsf,
Ntf-2r, vig2, TTLL5, CG8613, CG31510, pico, Ptp10D, Nup205, CG42724, CG10286, lobo, Cpr72Ec, klar, pyd, pho, CG5510, CG4853, Pak, Myo81F, Fis1, CG2082, TTLL4A, grsm, Spc25, PMCA,
OstDelta, Hcf, CG14488, Ziz, Obp28a, Sxl, Syb, Spec2, RpL13A, Dph4, sxc, RhoGAP93B, retm, frj, Roc1a, prage, Adar, CG31279, Fntb, l(2)34Fd, Rab14, Top2, Cdk2, CG10026, sowah,
l(3)80Fj, RpS12, Adk2, xmas, baz, CG9175, Pino, Oatp30B, Ggt-1, Ent1, Vha55, Snx3, vas, solo, TfIIS, U4-U6-60K, CG7564, Stat92E, jar, Vps11, ND-MLRQ, Usp1, Ogdh, Wdr62, pkaap,
crp, Pym, M6, Glg1, Vps16A, TrpRS, CG6040, Spag1, CG30195, CG2852, nonA-l, Rtf1, MED21, udd, Cul4, Chpf, CG42680, alpha-Cat, CG9628, vtd, CG12054, ATPsynC, CG43844, Phm, Pask,
p24-1, Rad23, grn, RhoGEF3, Rap1, Ptp61F, 312, wcy, CG4949, ast, S, CG31248, CG17746, Sin3A, Amph, Pdk1, Ptp99A, norpA, mRpL33, Cpes, CG5569, CG10395, trbd, dmt, Pop1,
Mlc-c, SmD3, Oda, Atpalpha, rl, enc, Task6, RpS14a, Dhdds, Gmppb, eRF1, Rbbp5, CheA56a, CG30122, vimar, Mpc1, CG42613, CG30156, CG17002, gudu, CG5149, Su(H), Cyp1, CIAPIN1, tzn,
CG42268, CG3698, Pep, Nup153, CG9784, E2f1, CG11857, tant, shi, RpS15, Jon65Ai, Galphaq, CG4927, CG45086, CG14561, Pcif1, CycD, ball, His2Av, e(y)3, Rcd-1, PolA1, MESR6, hang, Tsp39D,
Etf-QO, AnxB11, Sgs3, CG33272, SCaMC, Myb, CG46440, cmet, cana, Lrch, CLIP-190, CG8036, CG9380, CG33771, CG33770, CG33769, CG10465, Hph, Enoph, RpL38, RYBP, Ntf-2, Naa30A, CG11409, Su(var)2-HP2,
Sec61beta, Cdc27, MAN1, Chi, CG8173, abs, CG14641, CG10417, Dyrk3, Cisd2, Cadps, Brd8, RpL5, CG17490, l(2)gl, CG5346, Atxn7, Kap3, CG34348, Ranbp16, Cdep, Dap160, pths, RtcB, fra,
robl, CG14478, Nplp4, CG4238, kz, fs(1)K10, RpL23A, SLIRP2, Mkk4, Fbxl7, CG33170, CG33169, tun, Ythdc1, CG8249, CG12010, CG9304, bys, RpS6, Cyfip, Rab2, Mob4, Fkbp39, CG6325, sba,
CG31141, Slmap, RpS21, MFS3, CG2991, lig, CG17977, nod, Regnase-1, CNBP, CG9849, RabGGTa, ush, Usp15-31, Dronc, CG6685, rdgBbeta, omd, flfl, CG7156, 14-3-3epsilon, CG41099, Ino80, Aptx, Ccdc85,
SsRbeta, Pgm1, Kpc1, CG42542, tok, CG13630, RpL37-1, Lac, CG3107, lds, CG10445, fln, Nca, CG7646, CG15715, Sgt1, PPP4R2r, CG2887, slim, Ttd14, Oseg5, Vamp7, Sting, eIF4E1, CG3808,
Spf45, CG14220, CG30389, CG13430, BORCS7, Reg-2, CG7326, Dora, Rpn10, Usp14, CG4972, Svil, CG32812, Lrr47, Fatp1, msps, CG5013, CG40191, CG15025, chm, shot, Rho1, CG8414, lectin-28C, CG33494,
CG14535, CG14442, Nup50, Asap, CG10177, RpS3A, CG34021, CG1354, Jra, l(1)G0320, RpS28b, Haspin, RhoGAP15B, CG13001, msl-1, CheB93b, CG10336, Ptip, scrib, plum, fy, emb, gw, Agpat4, Syx1A,
Irk3, Fib, CG3085, modSP, Rab5, Axud1, Rabex-5, Pp1alpha-96A, RpL21, Cdk4, zf30C, Ulp1, CG14326, CG14324, Chc, CG13784, muc, CG12547, mRpS17, Nop60B, CG8950, Mov10, CG12236, Trm7-32, CG18213,
eIF4G1, d4, Secp43, ND-B8, Not3, IKKepsilon, CG31678, mld, bc10, Pvr, Alg-2, ATP8A, wac, DIP2, CG31122, CG10864, Sumo, ReepB, spag, bug, Srrm1, RpS19a, Rok, DnaJ-60, Diap2,
CG42568, dia, Rhau, BubR1, apolpp, Zyx, Iswi, CG33672, Mvk, CG10600, pst, Sec63, vlc, ari-1, CG43229, dock, CG3862, z, raw, boi, mthl1, SNRPG, CG46302, CG40439, Rab30,
Caper, oc, BORCS6, tej, Egfr, CG30289, sktl, CG31928, mei-S332, Vrp1, aus, CG8617, CG5676, CG5114, stl, UQCR-11, PDCD-5, MED10, Hsc20, CycB, Nubpl, TAF1B, Invadolysin, ova, eEF1delta
